SASH3 (Homo sapiens): relations recorded in curated interaction databases

SASH3 interacts with APP (BioGRID) [PMID 21832049]; BET1 (HPRD) [PMID 9094723]; BMPR1B (BIND/HPRD) [PMID 15761153]; FMO1 (HPRD) [PMID 9094723]; GOSR1 (HPRD) [PMID 9094723]; GOSR2 (HPRD) [PMID 9094723]; H2BC21 (IntAct/BioGRID) [PMID 30021884]; HNRNPC (IntAct/BioGRID) [PMID 30021884]; SEC22B (HPRD) [PMID 9094723]; SMAD4 (BIND/HPRD) [PMID 15761153]; SMAD7 (BIND/HPRD) [PMID 15761153]; SMURF1 (BIND/HPRD) [PMID 15761153]; STX5 (HPRD) [PMID 9094723].